Organism: Caenorhabditis elegans
Source: Gene Ontology annotations
Aspect: biological process
Evidence codes: IMP mutant phenotype

Genes annotated directly (1):
- act-2 (Actin-2): involved in, IMP PMID:16407404

GO term: meiosis II cytokinesis
A cell cycle process that results in the division of the cytoplasm of a cell after meiosis II, resulting in the separation of the original cell into two daughter cells.
Identifier: GO:0007111
Synonyms: cytokinesis after meiosis II
Parent terms: is a meiotic cytokinesis; is a meiosis II cell cycle process
